Organism: Homo sapiens
Source: Harmonizome dataset GO Molecular Function Annotations 2025
Set type: molecular function
Association: gene-molecular function associations from curated gene annotations
Measurement: association by literature curation

Genes (7):
DROSHA SRF DDX5 PUS10 DGCR8 SRSF3 STAT3

Set: primary miRNA binding
Interacting selectively and non-covalently with a primary microRNA (pri-miRNA) transcript, an RNA molecule that is processed into a short hairpin-shaped structure called a pre-miRNA and finally into a functional miRNA. Both double-stranded and single-stranded regions of a pri-miRNA are required for binding. (Gene Ontology, GO_0070878)
Link: http://amigo.geneontology.org/amigo/term/GO:0070878
